GO term: mitotic spindle disassembly
Species: Xenopus tropicalis
Database: Gene Ontology annotations
Description: The controlled breakdown of the spindle during a mitotic cell cycle.
Identifier: GO:0051228
Synonyms: mitotic spindle breakdown; mitotic spindle catabolism; mitotic spindle degradation; spindle breakdown during mitosis; spindle degradation during mitosis; spindle disassembly during mitosis
Parent terms: is a mitotic spindle organization; is a spindle disassembly
Aspect: biological process
Evidence codes: IBA biological aspect of ancestor; ISS sequence or structural similarity

Genes annotated directly (3):
- afg2b (AFG2 AAA ATPase homolog B): involved in, IBA
- vcp (valosin containing protein): involved in, IBA
- spast (spastin): acts upstream of or within, ISS
